Organism: Homo sapiens
Source: ChEA3 tissue library, fibroblast
Content: genes co-expressed with the factor in samples of this tissue

Co-expressed genes (300):
ACTL9, TCP11X2, RP11-314A15.3, PRAMEF22, RP11-366M4.19, RP11-402P6.2, KRT125P, TRIM60P13, TRAV3, ITIH6, OR6B3, OR52N3P, NPAP1P4, RP11-59D5__B.3, VN2R1P, KRTAP9-12P, CROCCP1, OR5BB1P, ANKRD66, SPO11, FABP9, PASD1, SPZ1, KLK15, SLC2A7,
GOLGA8EP, OR11H2, KRTAP10-7, RP11-88L20.1, SPATA31D4, OR5T3, MARK2P13, RP11-626K17.5, MTND3P13, AC005255.6, IFNA16, LIPT1P1, NIP7P1, AC018880.1, RP11-534P19.1, USP17L27, USP17L28, USP17L29, USP17L30, OR10G6, RP11-501H19.2, OPN1MW3, PNPT1P2, MTND1P28, AC092638.1,
SCGN, GARIN3, FATE1, RP11-170L3.7, HDGFL1, SPATA31D3, C16orf78, AP000403.3, RP11-768G3.1, NDUFS5P4, UGT2B29P, CLUHP11, CARTPT, RP11-468N14.5, PIGPP4, HIRAP1, C1QL1P1, MTND5P35, AC136352.1, OR51L1, OR5M3, FTHL17, RP11-815J4.5, OR2T6, RP11-182E14.1,
RP11-282M24.1, GLUD1P9, HORMAD2, OR14C36, RP11-179G8.1, SAGE3P, AC093063.2, FMO10P, OR4F7P, OR13A1, OR7G2, SLC22A12, ZNF646P1, OR8A2P, MTND4P5, OR6C3, SUPT20HL2, DNAJB8, OR2G6, OR1M1, RP11-589N15.1, OR6C75, PABPC1P8, LONRF2P2, FAM24A,
RP11-334E6.4, RP11-399F4.1, LYZL2, OR4Q1P, MED15P8, RP11-434H6.2, THEMIS3P, APCS, GTF2F2P2, FAM166AP6, OR5AC4P, RPL32P35, RP11-50I19.1, POM121L3P, MGAM2, IFNL3, CCR2, RP11-380D15.2, GPR42, TRPV5, RP11-692E14.1, RP11-358N4.6, SLC20A1P3, UBTFL1, MTND4P27,
OR1I1, RNF152P1, NCR2, RP11-342M1.6, ABCD1P2, GFRA4, IRF5P1, RP4-591B8.3, RP11-746P2.6, FAM47A, SPATA31A6, BNIP3P41, PRAMEF34P, OR2AP1, SLC34A1, NPAP1P6, RP11-126O22.9, SLC10A2, AC090954.5, UMOD, EI24P3, POTEA, PAWRP1, NXF2B, MTND2P18,
LYPLA1P1, RP11-16P20.2, PRR35, OR5B19P, ADAM2, LA16C-60G3.6, ZNF541, P2RY10BP, LCN8, RPSAP68, FABP3P2, PPIAP17, FAM187B2P, PPP1R2C, RP11-104H15.12, AKAP4, RP11-548K12.5, CICP13, FMR1NB, IL17A, SPATA31F2P, SIGLEC12, HSD3BP2, KRT18P50, RP11-104C4.2,
RFPL3, GAS2L1P1, RP3-477O4.5, GRAMD4P2, MAGEB1, VN2R3P, RP11-339F13.2, AGR3, OR51I2, CTAGE16P, RP11-457I16.4, ELOA3DP, TMPRSS11GP, PRAMEF15, BRS3, GUCY2F, CRP, APOA5, TRIM60P15, CTD-2014B16.1, STRCP1, CICP5, SPRR2B, RP11-41L14.1, TLK1P1,
POM121L1P, OR4K15, OR2AG1, PPP1R26P3, RARRES2P1, RP3-431A14.4, LGALS9B, LILRA1, GRK1, TSPO2, BPIFA4P, FOXD4L6, KNCN, PARVG, TMEM82, RP11-344N17.9, TRIM53AP, LPA, C11orf40, AVPR2, RP11-131O15.2, TMEM174, AC018892.9, DUX4L34, PDHA2,
VWC2L, BX842568.2, FAM90A12, RAB28P2, RP11-216N14.5, KYNUP2, RP11-64C12.7, ENTR1P1, CICP20, HK3, RP11-433P17.1, ENPP7P11, AC013444.1, RPSAP34, LACTBL1, CTD-2501O3.2, IL17REL, MIOXP1, RP11-486O13.5, BPIFB6, CRISP1, DUX4L18, CTD-2649C14.1, ZSWIM5P3, RP11-746P2.3,
MTCYBP21, OR5BK1P, RP11-10G15.4, DUX4L28, AFM, TRIM49B, CYP2C19, ACY3, CTD-3073N11.7, KRTAP8-3P, RP11-275N1.3, RP11-529A4.15, RP11-338N12.1, RP11-480D4.4, OR5BM1P, RP11-684B2.5, CST9, WBP1LP11, SBF1P1, TLR12P, IGHV3OR16-7, IGKV2OR22-3, RP11-93B21.1, MTND1P24, RP4-552O12.1,
ZNF114P1, HSFY1P1, GCNT1P1, OR4C15, TRBV17, VN1R28P, OR13F1, DEFB132, MOB1AP2, ETV3L, ZNF804B, DUX4L33, CTD-2613O8.1, CPXCR1, RP4-620E11.5, OR4L1, RP11-326A19.2, RP11-192B18.1, OR52N4, RP11-790I12.6, RP11-88E18.1, FCGR2C, OR51G2, CD164L2, RP11-747I9.1

Transcription factor: OTP (orthopedia homeobox)
